Disease: Cystadenoma
Species: Homo sapiens
Database: DisGeNET, all sources
UMLS: C0010633
Class: Neoplastic Process

Score below 0.1, mostly text-mined (75):
TP53, BRCA1, CDKN2A, H3P10, KRAS, TSC2, VHL, RASSF1, PARP1, AGTR1, ALB, ALDH1A1, APC, BRAF, BRCA2, CASP8, CLU, PLK3, DOCK1, DUSP1, ERBB2, ERBB3, ETS1, EZH2, FGF7,
GABPA, HIF1A, HRAS, LNPEP, LTBP1, SCGB2A1, MKI67, MUC2, MYOD1, NFE2L2, NRAS, PI3, PIK3CA, PIK3CB, PIK3CD, PIK3CG, PLK1, POU5F1, PSEN2, PTEN, RARB, RBL2, RPE65, SFTPC, SLPI,
TFF1, TGFB1, UVRAG, VEGFA, TP63, TNFRSF10C, DIRAS3, CHST3, SIX2, CKAP4, CHEK2, DKK1, ZBTB7A, AKIRIN2, TWSG1, SLC12A5, MIB1, GOLPH3, AGBL2, CTU1, MTDH, TAS2R64P, USP17L2, POU5F1P3, POU5F1P4
